cAMP-dependent chloride channel (CFTR)
Therapeutic Target Database, successful target

Gene: CFTR
Synonyms: cAMPdependent chloride channel; Cystic fibrosis transmembrane conductance regulator; Channel conductancecontrolling ATPase; ATPbinding cassette subfamily C member 7; ATP-binding cassette sub-family C member 7; ABCC7
Class: ABC transporter
EC number: EC 5.6.1.6
Function: Mediates the transport of chloride ions across the cell membrane. Channel activity is coupled to ATP hydrolysis. The ion channel is also permeable to HCO(3-); selectivity depends on the extracellular chloride concentration. Exerts its function also by modulating the activity of other ion channels and transporters. Plays an important role in airway fluid homeostasis. Contributes to the regulation of the pH and the ion content of the airway surface fluid layer and thereby plays an important role in defense against pathogens. Modulates the activity of the epithelial sodium channel (ENaC) complex, in part by regulating the cell surface expression of the ENaC complex. Inhibits the activity of the ENaC channel containing subunits SCNN1A, SCNN1B and SCNN1G. Inhibits the activity of the ENaC channel containing subunits SCNN1D, SCNN1B and SCNN1G, but not of the ENaC channel containing subunits SCNN1A, SCNN1B and SCNN1G. May regulate bicarbonate secretion and salvage in epithelial cells by regulating the transporter SLC4A7. Can inhibit the chloride channel activity of ANO1. Plays a role in the chloride and bicarbonate homeostasis during sperm epididymal maturation and capacitation. Epithelial ion channel that plays an important role in the regulation of epithelial ion and water transport and fluid homeostasis.

Drugs by highest clinical status
Approved: Tezacaftor and ivacaftor (binder); Ivacaftor (modulator); Crofelemer (modulator); Lumacaftor + ivacaftor (enhancer)
Phase 3: VX-661 (regulator)
Phase 2: ABBV-2222 (modulator); GLPG-1837 (enhancer); iOWH032 (inhibitor); Lumacaftor (regulator); QBW251
Phase 1: ABBV-3067 (modulator); ABBV-2737 (modulator); ABBV-2451 (modulator); VX-522
Investigative: phenylglycine-01 (activator); CBIQ (activator); sulfonamide-01 (activator); UCCF-339 (activator); CFTRinh-172 (blocker (channel blocker)); UCCF-853 (activator); GlyH-101 (blocker (channel blocker)); UCCF-029 (activator)
